Organism: Canis lupus familiaris
Source: Gene Ontology annotations
Aspect: biological process
Evidence codes: IEA electronic annotation

Genes annotated directly (1):
- PXK (PX domain containing serine/threonine kinase like): involved in, IEA

Further genes annotated to more specific terms (30):
ACTN2 B2M CASQ2 CAV1 CBARP COMMD1 FKBP1B GABRE HAMP HTR1B INPP5K ISCU KCNE3 KCNE5 KCNH2 MCUB MMP9 NEDD4 NEDD4L OSR1 PLN PTK2B SESTD1 SLC30A1 STC1
STK39 UCP2 WNK1 WNK2 WNK4

GO term: negative regulation of monoatomic ion transport
Any process that stops, prevents, or reduces the frequency, rate or extent of the directed movement of charged atoms or small charged molecules into, out of or within a cell, or between cells, by means of some agent such as a transporter or pore.
Identifier: GO:0043271
Synonyms: down regulation of ion transport; down-regulation of ion transport; downregulation of ion transport
Parent terms: is a regulation of monoatomic ion transport; is a negative regulation of transport
Regulates: negatively regulates monoatomic ion transport
Child terms with annotated genes: negative regulation of sodium ion transport (8); negative regulation of serotonin secretion (1); negative regulation of iron ion transport (3); negative regulation of monoatomic ion transmembrane transport (19); negative regulation of potassium ion transport (9); negative regulation of calcium ion transport (9); negative regulation of zinc ion transport (1); negative regulation of monoatomic anion transport (1)
